Cpppppv
Caenorhabditis elegans, WormBase anatomy annotations

Embryonic cell of pedigree Cpppppv.

Identifier: WBbt:0005890
Parent terms: is a body wall muscle cell from C lineage; is a embryonic cell; is a VMR

Genes expressed here (6):
- cwn-1 (Protein Wnt-1): WBPaper00038522 | enriched, WBPaper00061340
- egl-20 (Protein Wnt): WBPaper00038522 | enriched, WBPaper00061340
- egl-5 (Homeobox protein egl-5): WBPaper00040986 | enriched, WBPaper00061340
- hcp-3 (Histone H3-like centromeric protein hcp-3): uncertain, WBPaper00005281
- hlh-1 (Myoblast determination protein 1 homolog): WBPaper00001358; WBPaper00002044 | enriched, WBPaper00061340
- pha-1 (F-box domain-containing protein;FTH domain-containing protein): WBPaper00002047

Genes expressed here: enriched, WBPaper00061340 (296):
acr-15, acs-16, act-1, act-3, act-4, agxt-1, alh-8, asd-2, asns-1, atf-4, bro-1, C05D9.3, C07D10.1, C08F1.11, C28A5.1, C29F5.1, C30G4.4, C32E12.4, C44B12.3, C44B12.9, C46C11.3, C46C2.6, C49A1.10, C50F2.4, CD4.1,
ceh-76, ceh-99, ces-2, cest-16, cex-1, cey-1, ckk-1, clec-12, clec-233, clec-264, clik-1, cnt-2, cor-1, cpn-3, cpna-2, csq-1, D1022.5, D1079.1, D1086.12, D1086.8, D2045.9, D2063.1, D2092.4, deb-1, del-6,
DH11.2, dhp-2, dhs-4, dim-1, dlc-1, dmd-3, dpf-2, E01G4.5, E01G6.2, emb-9, endu-1, epi-1, exc-5, exl-1, F07H5.13, F08F3.10, F08G2.7, F08G2.8, F13G3.10, F13H10.5, F19C7.3, F19C7.8, F20D6.10, F21C10.7, F21D9.4,
F21H7.3, F22E12.1, F23F1.6, F36F2.1, F41B4.1, F42H10.3, F44B9.2, F44E5.15, F44E5.3, F46C5.6, F46H5.3, F48C5.2, F48F5.6, F53B2.5, F53F10.1, F54D5.17, F57G12.1, fbxa-72, fbxb-99, fbxc-24, flp-10, gana-1, gcp-2.1, gei-15, glb-1,
glb-11, glh-3, gon-2, gpd-3, grl-22, gsnl-1, gta-1, H12D21.9, H31G24.3, hil-5, hpo-28, hsp-12.1, hsp-12.2, icl-1, igcm-2, ikb-1, ins-37, inx-18, K07E8.6, K08C7.6, K08C7.7, K08E7.8, K08H2.4, K11D12.7, ketn-1,
lbp-2, lec-5, lect-2, let-2, lev-1, lev-11, lgc-34, lin-12, lipl-7, lron-8, M03D4.4, M03E7.1, M04F3.5, M60.4, M7.12, mab-3, madd-2, mec-5, memb-2, micu-3, mig-14, mig-17, mig-6, mlc-1, mlc-2,
mlc-3, mlp-1, mnp-1, mom-2, mtcl-1, mup-2, myo-3, nas-39, ndx-1, nekl-2, nhl-1, nob-1, npr-11, nrf-5, nta-1, ost-1, pat-10, pat-2, pat-3, pat-6, pat-9, pbo-5, pck-2, pcp-5, pcyt-2.2,
pfn-3, php-3, plr-1, pqn-24, pqn-62, psa-3, ptr-12, pvf-1, pxn-2, R03E9.2, R04B5.6, R09D1.13, R151.1, ref-1, rnt-1, rsu-1, sdz-31, set-18, set-30, sgca-1, sgcb-1, sgn-1, slc-17.8, snai-1, spon-1,
spp-15, spv-1, srab-4, sri-19, srx-118, stn-2, sup-12, T02C1.1, T02G5.14, T05G5.1, T09B4.8, T10G3.1, T12D8.9, T13C2.3, T13H5.1, T21B10.4, T22H2.4, T25E12.6, tag-196, tag-278, test-1, tlp-1, tmc-2, tmd-2, tni-1,
tns-1, tnt-3, ttn-1, ttr-16, ttr-17, ttr-24, ttr-25, ttr-35, ttr-36, ttr-6, twk-13, twk-18, twk-28, twk-31, twk-8, ugt-29, unc-105, unc-112, unc-120, unc-15, unc-44, unc-49, unc-54, unc-68, unc-82,
unc-87, unc-89, unc-95, unc-97, unc-98, upb-1, vab-15, vab-7, vab-8, W03G11.3, W04A8.5, W05F2.4, Y102E9.5, Y32F6A.5, Y37D8A.2, Y38F1A.1, Y41E3.6, Y43F8B.1, Y45F10B.13, Y45G5AM.6, Y55F3BR.6, Y56A3A.7, Y60A3A.21, Y69E1A.4, Y69E1A.5,
Y71A12B.12, Y71F9AR.2, Y71H2B.4, Y73E7A.3, Y73F8A.26, Y82E9BR.20, Y82E9BR.6, Y97E10AR.2, Y9C2UA.1, ZC21.6, ZC247.2, ZC373.3, ZC449.5, ZC84.7, zig-1, zig-12, zig-6, zig-7, zipt-16, ZK1240.3, ZK822.1
